# response to lithium ion

Organism: Homo sapiens
Source: Harmonizome dataset GO Biological Process Annotations 2015
Set type: biological process

Any process that results in a change in state or activity of a cell or an organism (in terms of movement, secretion, enzyme production, gene expression, etc.) as a result of a lithium (Li+) ion stimulus. (Gene Ontology, GO_0010226)

Genes (26):
ACTA1 ADCY1 AQP2 ASCL1 CALR CDH1 CDKN1B CEBPA FABP4 FAS GSK3A GSK3B ID2 IGFBP2 LIG4 MYOG NFATC3 NFATC4 PKLR PPARG PTGS2 PTK2B SHH TFAP2B TPH2
XRCC4

Link: http://amigo.geneontology.org/amigo/term/GO:0010226
